# positive regulation of cardiac neural crest cell migration involved in outflow tract morphogenesis (GO:1905312)

Organism: Rattus norvegicus
Source: miEAA, GO Annotations indirect mature

microRNAs (1):
rno-miR-30b-5p
